aortic valve morphogenesis (GO:0003180)
Rattus norvegicus, miEAA, GO Annotations indirect mature

microRNAs (8):
rno-miR-1-3p, rno-miR-101a-3p, rno-miR-106b-5p, rno-miR-133a-5p, rno-miR-203a-3p, rno-miR-34a-3p, rno-miR-34a-5p, rno-miR-93-5p
